# COR-L26

Organism: Homo sapiens
Source: Harmonizome dataset Klijn et al., Nat. Biotechnol., 2015 Cell Line Gene Expression Profiles
Set type: cell line
Association: gene-cell line associations by differential expression of gene across cell lines
Measurement: gene expression by RNA-seq

cell line derived from lung (Klijn et al., Nat. Biotechnol., 2015)

High expression (1639):
SIDT1, P2RX5, TYK2, P2RX5-TAX1BP3, MSL3, MAP4K1, ZBTB32, CLUHP3, ENTPD1-AS1, CCDC88B, HLA-L, HIC1, TRAF3IP3, RNF34, PLD1, AGBL3, MKNK2, TNFRSF13C, ICAM3, IKZF2, FNBP1, DHX58, TLR6, PPM1A, UNC119,
APOL3, ZRSR2, TMED8, PIK3CD, ATP8A1, DOCK10, TACC1, USP30-AS1, WDR91, ARHGAP9, TNIK, APOBEC3F, TRIM22, IRF2, XPC, INE1, CDC42SE2, MAP3K8, NFKB1, ATP10D, SHFL, MMAA, DTNB, PRRT3, IL17RB,
ANGPTL6, ZC3H7A, CD22, LOC100131564, ABTB2, SP100, TRAF1, CYTH1, EVL, FBXW7, IRF7, MAP3K5, NFKB2, GPATCH2L, TREX1, SEMA7A, CFLAR-AS1, LOC100506459, ISG20, TTN-AS1, PPM1K, ZFAT, CARINH, MYO9B, FAS,
UPB1, ZFAT-AS1, PI4K2B, PSME2, SLC25A45, CFLAR, LRP2BP, SP140, LY75-CD302, SNX25, ITIH4, HLA-F, ENTPD1, APOBEC3D, LINC01547, CHKB, CTSH, NCF2, NIN, TTF2, CALHM2, FCMR, NFKBIA, KDM2B, UBA7,
RASGRP1, C1RL-AS1, ARHGEF1, LINC00265, NLRC5, TAP1, HMGA1P4, FBXO6, TMEM106A, LEAP2, RINL, VPS13C, SNORD45A, PLCG2, DENND2D, APOBEC3C, PGBD4, MIR1254-1, IZUMO4, KSR1, VPS13A-AS1, GPHN, LOC554206, SAMD9L, TSPAN33,
MYCBP2, SP110, LNPEP, BTN3A3, OAS2, SNX11, LOC90834, TBX21, NFKBID, LZTFL1, MIR3916, AURKAP1, SUSD6, CCNK, TRAF3, POPDC2, SOCS1, CSK, EIF4ENIF1, TYW3, TNFSF9, PARP10, TSSK4, FHOD3, NEK9,
PIK3C3, POU2F2, LRRK1, ACCS, SLC12A6, FBXO10, CD58, RFFL, HCP5, ANKRD33B, HELB, MIRLET7D, B3GNT2, AGPAT5, CBLN3, ZNF267, ZDHHC18, MOB3A, CARM1, HLA-B, DDHD1, IRF9, LAP3, EMID1, RAC2,
SNX29, PTAFR, USP18, METTL8, ICAM1, FMNL3, PSD4, CD274, CTRL, EDRF1, SMG1P1, NT5DC1, PARP14, UBE2L6, TRIM69, HVCN1, SEMA4D, LOC653160, PATL2, SNORD14A, CASP7, TLR1, ACHE, RAD51L3-RFFL, CCDC28B,
PTK2B, SEPTIN1, LOC100506486, MX1, IFIH1, GOLGA8B, MUSTN1, CYLD, SIDT2, NDE1, PSMB8-AS1, CYP2D6, ANKRD44, VAMP1, GOLGA8A, CAPN11, LGMN, SFI1, CIMAP1B, CMTR1, BAX, TNIP1, SNORA48, SIRAL2, HLA-C,
FBRS, EFCAB12, RBM5-AS1, SIPA1L1, SMG1P3, CD74, EBLN2, PMS2P3, IFI30, LOC100506538, ACAP1, SCIMP, ARID5A, DNHD1, MTERF4, GHRL, PAOX, RBM25, RRN3P3, THEMIS2, RAB29, ARHGAP17, LOC100505716, GPSM3, LOC100130950,
TLK1, RAB9A, TRIM21, CD82, LINC00926, JAK3, LAMP3, ARHGAP44, PSMB10, ZBTB1, FSD1L, DUSP2, LOC100289511, ITPR2, PILRA, TFEB, SNORD94, NPPA-AS1, PIK3C2B, IRF1, ARRDC3-AS1, TTN, TEP1, RNF31, TBC1D17,
PPAN, DOP1A, SMARCA2, TET3, SLC2A5, TMSB4X, PSMB9, CLEC2D, CHFR, SYNE3, RAPGEF1, LSM6, ARHGAP30, CRYZ, INCA1, GPCPD1, TRIM78P, IFI35, STARD4, AP4B1-AS1, IRF5, PPAN-P2RY11, ETV3L, ETS1, INPP5B,
CORO1A, TRIM66, BMS1P4, CARMIL2, GRK5, SNORA6, RFX5, AGER, DNAH1, SNORD45B, LOC100049716, AGBL2, DUS2, SNORD21, MUC12, PCNX1, SNORD10, SEC31B, RNF207, PROB1, NECAP2, CCR10, LGALS9, TIAM2, TNFSF4,
TMEM131L, NBN, BACC1, STAT2, CYBC1, LOC391322, TMEM140, LINC01347, HLA-E, KDM4C, PHKG1, SIPA1, DENND4A, MUTYH, DGLUCY, USP48, PLAC8, MTMR4, AGAP5, NFKBIE, LOC653739, MIR4453, MYO1G, SP140L, GP1BA,
MX2, PHF11, CHKB-CPT1B, YLPM1, NPIPB3, VWCE, CYP2D7, NUDT18, ZNF827, AP4B1, TNFRSF14, WARS1, LOC100652768, RIN3, KCNN1, TRAFD1, STAT5A, STIMATE-MUSTN1, NOXRED1, HLA-DMB, STIMATE, MIR497HG, SNORD58C, RBM5, MLH3,
HCLS1, LOC100129781, C20orf204, CHDH, ITSN2, NUMB, LOC401320, CEPT1, PMAIP1, SDHAP3, HLA-F-AS1, NOTCH4, NPPA, GRIPAP1, TIFA, CCDC32, RNF19A, EXOG, RASSF5, MED26, ZNF638-IT1, POGLUT1, GMIP, CRTC2, ROBO1,
SNORA44, HSH2D, NARF-IT1, CLDN20, LOC100294362, TMEM243, SEMA3F-AS1, GLRX, ACTMAP, ERAP2, WIPF1, LOC339666, TANK, C19orf38, DENND3, CD79A, CBX7, GCSAM, LINC01061, GBP2, HERC5, CLCN6, IER5, PPIEL, MOB1A,
FBXO46, RASGRP4, DENND1C, CDK5R1, RBM45, ANKZF1, LINC01000, DDB2, EIF2AK2, ISCU, ANKRD37, WAS, AGAP6, ZNF839, SEC24C, TNFAIP3, UBL7-DT, ANKDD1A, ZNF79, NDST2, AFF1, CBY3, GNRHR, NLRP1, CTC1,
RABGGTA, SNORD36B, NCKAP1L, DENND1A, SNORA62, TBC1D10C, SH3KBP1, PLIN2, S1PR2, FDXR, PSMD6-AS2, SNORA73A, ARHGAP10, CCDC191, ZNF337, PPARGC1B, EML2-AS1, LINC01126, RAVER1, TDP1, RSRP1, SGPP2, EHD1, INSIG1, TTC9C,
RNF213, ZNF589, IFIT3, BTNL9, ANKRA2, ERICH1, HLA-DMA, SORL1, ELL2, ARMH3, LOC100287049, HCG27, TP73, IL15, ITGB1BP2, LINC00539, P2RY11, TMEM198B, LOC285819, IQSEC1, STAT1, TRIM5, CLEC16A, SEPTIN6, MDFIC,
CSRNP1, EPS15, PFKFB1, MIR423, JPH4, MIDEAS, RASGRP3, PTPRCAP, BCL2A1, SNORD59A, MIR5047, SLC7A5P2, TMEM120A, MIIP, TSC22D4, RHOG, APOL2, RPLP0, SIGLEC10, PDE7A, ZFC3H1, LOC100287329, SNORD12B, SNORD69, PPP4R3A,
OGA, LCP1, DUSP5, PAK1, GHRLOS, EIF2D, HLA-DOB, SNORA64, STAG3L3, ASPHD2, OAS3, LIMD2, CCDC17, LRCH3, FHIP2A, AHSA2P, LAT2, ADGRV1, PVRIG, NPIPB11, MIR1181, AKAP17A, CPNE5, MAN2B1, NT5C3A,
KLHL18, AKNA, QTRT1, RBP5, RPS19, CCDC88C, SNORA81, KRI1, STK10, TET2, ZNF266, MIR4750, GRK3, WRAP73, LYN, NRDE2, ARR3, METTL3, BTAF1, PASK, MAP4K2, TIMM29, POTEKP, JAK2, SLC25A12,
SRSF5, MEI1, MIR761, LAPTM5, IL27RA, PRKD2, SNORD19, NSMCE3, WASHC2C, PARVB, ZNF586, CDKN1A, DNAH12, ARPC2, MIR186, CLK3, MIR1248, KRABD5, MAMDC4, SSH2, WSB1, BAZ1A, LOC100288069, MIR4685, PIK3AP1,
TAPBP, PMS2P2, LINC00174, PPP1R9B, LOC100653247, SNORD102, RASSF4, AEN, DNAJC14, MIR210HG, NEK8, ASMTL-AS1, ARPC4-TTLL3, IL18BP, ACTR8, CHMP4A, MSS51, TNFSF13B, ADAR, SMAP2, PPP3CC, MACIR, SERPINB9, VIPAS39, ZMAT3,
SYNE2, RNPC3, POLD4, SUGP2, GIPR, COX17, LOC100507131, XRN1, RABGAP1L, RORA, SCARNA16, SNORD83A, ITGB7, TECPR2, BTN2A3P, JADE3, KLF12, LPGAT1, USP4, PLEKHG2, SNORD24, EIF3G, SNN, ZNF563, PAPLN,
DUSP22, APBB3, TAPBPL, ZC3H4, RNF4, FBXW4, TAP2, ABCD4, TNFRSF1B, GAPDHS, RILPL2, TBC1D22A, ITGB2, PSMB8, HSPA6, SP4, ETV7, STRADA, FUBP1, GAK, DZANK1, LOC729737, WASHC1, SNORA3A, TNK2-AS1,
PTPN6, PMS2P9, DENND11, CAMTA2, NICN1, UVSSA, B2M, GEN1, FRMD4A, ZNF346, NCOA3, IL15RA, RPS2, SNORD35A, ZNF44, HUWE1, SPATA32, STIM1, NR3C1, RPL36AL, LOC100506746, ITGAL, THG1L, ABCA12, NADSYN1,
DESI1, C1D, OAS1, PSME1, RPS9, ATG16L2, RABEP2, MALT1, FLJ13224, INTS6L, SAMD10, STAG3L2, PARP3, ST3GAL2, CARD8-AS1, BAZ2A, SNORD2, AMPD3, USP15, NCOA2, UBR5, NAGK, MGAT3, PRPF40B, SNORA66,
ETV6, TRIM56, RGS10, MIR1204, MIR7-1, TMCC3, SPACDR, PIF1, RFTN1, DNM2, SPC24, STARD13, SS18L2, N4BP2L2-IT2, CD27, PLEKHO1, BATF3, HIVEP1, ESAM, ARPC5, ANKRD10-IT1, SH3BP1, SLC7A6, MR1, MIR4453HG,
ALOX12, LRCH1, HEY1, IL16, PELI1, CHD2, NFATC2IP, NMT2, ZBTB25, TYW5, MGC15705, MIR4517, VASH2, AFTPH, STX16, IL4I1, GTPBP1, STK4, PIK3R1, TTC41P, PRPF39, EAF2, SNORD17, GCDH, TNIP2,
IFI27L2, STAT6, APBA3, SNORA51, ZGLP1, PACS1, MAPK6, FLT3LG, RNF19B, MRPS31, TRIM38, NPIPB5, ADAM8, IKBKE-AS1, ALDOC, PHF21A, NLRC3, PIM2, SPCS2, SNORA71B, NHLH1, PTP4A3, IFITM1, H4C16, MDGA1,
GGA3, RUBCN, MYH3, MIOS, TRIM34, EML2, ZNF101, RPS6KA1, FBXO33, SLC25A53, ZNF292, SNORA73B, EPM2AIP1, RIC1, SNORA16A, MBD2, NIM1K, NPIPB4, ITPR1, ZC3H12A, MRPL4, B4GALT6, TXNDC11, TTLL9, CARD8,
HERC1, VPS13A, IKBKE, SNORD46, KCNIP2-AS1, DICER1-AS1, MBNL1, ISG15, GEMIN8, RNF157-AS1, DNAJB14, LOC100507306, DDX59, ANXA6, IRAK4, ZNF710, SNORD38A, IGFALS, PDCL3P4, SRP54-AS1, NR6A1, MYD88, LPCAT1, CCDC69, SLC25A25-AS1,
ELMOD3, LOC100652897, TIMM23B, MDM2, SNORA52, ZDHHC14, PDCD4, GGA1, ZBTB40, LCAT, PRDM2, MIR4687, ARID3B, EML3, MGRN1, PRDM1, NEU3, OXTR, CEND1, CXorf38, ERG28, DENND6B, HPS1, PPTC7, PDE6G,
SRA1, GLIDR, SNX5, PHYKPL, AGFG2, PMS2P4, PMS2CL, TRAPPC10, FCHSD2, PLEKHO2, LINC00324, ARHGAP31, BORCS6, SNORD6, DTX2P1-UPK3BP1-PMS2P11, NOP53, MIR922, STK17B, CD83, BTN3A1, NDUFA6-DT, EIF3F, RAD51-AS1, ERVK13-1, MATN1-AS1,
SLC25A42, NUP42, CD27-AS1, SPG11, RPL32P3, TFB1M, SIK3, GLDC, TCIRG1, TP53INP1, PRKCD, ZFAND4, HAPLN3, RNF157, NPL, CNTRL, ANKAR, CTSS, KCNH4, SNORA27, CPOX, SMYD4, LOC100132287, ZNF785, WNK1,
SLC25A6, ZNF653, EYA3, MIR4712, APRG1, PDE4C, CHST12, FAM193A, LOC642846, RIOX1, SNORD20, ST6GAL1, LIPE, SNORD98, NMI, TBK1, SNORD68, NLRC4, SNORD34, STAT5B, CRYBG1, SMG6, HASPIN, LINC-PINT, APOL1,
CDC37, ZNF789, SPAG7, CUL9, ZNF224, POLM, AMPD1, TRANK1, LENG8, PLCB2, ZNF18, ABHD18, AKAP11, FERMT3, RAB4B, KBTBD8, NFKBIZ, C2orf42, ZNF671, SUGT1P3, RPL13A, TRIAP1, STARD9, LOC644794, KDM6B,
MVD, RAB8B, PIP4K2A, TAS2R68P, ZZEF1, ARAP1-AS2, POLK, BCAS4, ZCCHC7, DPY19L2P2, MATN1, MYO1F, MITD1, SPATA24, ARGLU1, SNHG20, REC8, EBLN3P, LOC653712, MTRF1, CUTALP, D2HGDH, CXCR5, LYG2, TBC1D5,
LOC283922, LOC100131655, FAM78A, CEP135, ADGRF3, CCT6A2P, DOK3, BTN3A2, EP400P1, TMOD4, EME2, MST1, RBM6, PML, PIKFYVE, GABPB1-AS1, LCK, MAP3K14-AS1, WWC3, DOT1L, NLGN3, NKTR, TNFAIP8, RAP1A, LOC400927,
SNORD59B, ZNF141, PNISR, COL9A2, CACNB4, BMP8A, ALPK1, EED, MARS2, DPH3P1, POTEI, PIGL, S100PBP, MT-TA, IFI16, MON1B, NAPA-AS1, C4orf33, SNORD104, MT-TF, KCNIP2, ASB16, TLR9, ZNF154, DCAF5,
NFYC-AS1, SLTM, SNORD14B, WDR11, TUBGCP6, SNORA75, BIRC6, STX16-NPEPL1, SNHG3, CYFIP2, TMC8, NME9, SNORA68, CREB5, MT-TT, IFIT5, ACBD4, GADD45B, PARP12, CCDC39, LOC100270804, N4BP2L1, LOC100506713, LILRB3, LINC01144,
ARHGDIB, ADA, STAT3, LYSMD2, CD37, PRMT2IP, MCCC1, FAM169A, EFNA5, BTG1, ZNF548, OGT, SNORD32A, TIGAR, BTN2A2, SNORD33, PPCDC, ZNF767P, LINC00852, CCDC136, LRP5L, SPATA9, PPP6R1, FNBP4, TP53TG1,
LOC100130428, ACTA2, CAMK1D, LOC100507501, MIR590, ZBTB20, LOC646471, RPL23AP64, PRORSD1P, ZNF441, ITGA1, LPXN, SNORD19B, FAM186B, TAS2R19, SLC16A1-AS1, KIF3A, FMNL1, CLIP2, CNTNAP1, FBXO41, TRNT1, SLC23A1, LOC644961, LOC100129034,
EGR2, RPL11, RELB, FBXO16, TRIM26, ZNF235, ZMIZ2, WDTC1, ATP2A1, MAPKBP1, FOXO1, ZFYVE26, CD72, AP3S1, SOWAHD, EEF1B2, JUNB, ACSL4, CYREN, PIDD1, RPS15A, TAOK3, DNAJC18, ARID3A, TRPV2,
MIR93, SYNRG, HECTD4, STAT4, SHOX2, NEAT1, LOC642441, CTSO, LOC100128164, AP1G2, PLEKHA2, LIN52, WASF2, LOC100506114, DCDC2B, RBM12B-AS1, CREB1, MACROD2, KIF21A, CARF, MLLT3, SLC71A1, LETMD1, SNORD110, USP3-AS1,
LRRC69, MBD5, EFCAB5, NEK6, GMPPB, SNAPC4, LOC440434, NEDD1, AKAP13, PCBP1, MIR17HG, ASH1L-AS1, ZMYM6, AREL1, CATSPER2, RTTN, RPS25, ARHGAP45, RAB21, GRK2, RPSAP9, DICER1, VPS33B, SLX4, SCART1,
STK38L, BIRC3, PGPEP1, TCEANC2, USP3, SNORA4, SMARCA5-AS1, MIR3064, TSPAN12, TBC1D4, RBM43, LINC00999, RC3H1, DUSP19, ZC3HAV1, UVRAG, POTEJ, RRM2, MT-TD, RBM26-AS1, FDPS, DHFR2, ARPC4, CPT1B, SNORD4A,
MTA1, INTS6-AS1, RHEBL1, TXLNA, CHMP5, CLK2, TCFL5, NOB1, ZBTB17, MYH11, REL, SLC2A6, LOC646778, ERAP1, MIR4680, PFN1, IFIT1, EDEM1, RFX3, CACNB2, INTS3, TEX9, DCAF8, SETX, MIR4658,
PNRC2, MMD, GBP1, GDF9, RPSA, KMT2E-AS1, PRPSAP2, ADCK1, MRTFA, CXXC1, ABRACL, LHX4-AS1, TVP23C, RPS29, GSDMB, METTL25, POFUT4, RPL34, BST2, SNORD83B, ASMTL, LARGE1, SLC5A3, KCNN3, TRADD,
DCAF17, HMBOX1, PSMA3-AS1, UBALD2, LOC100134822, ZNF841, SNORD31, ANO9, TINF2, AGPAT3, PUS10, LOC100289561, PJVK, ANKRD36C, LOC652276, PNN, STAC3, GMFG, LOC441242, SNORD18A, GRB2, ZFYVE1, GLCCI1, DCPS, PLCL2,
KLRA1P, ARHGAP11B, FAM111A, RELT, POLR1HASP, TTLL3, SWAP70, LOC283693, LINC01089, TBC1D3, SMIM45, ELL, RGS19, HEATR4, SREBF2, SESN2, C16orf86, CCNG1, TLL2, LOC100130172, NSUN5P1, IDNK, SNORD103A, CCDC12, DBI,
RPL22L1, SNORD54, EIF2AK3, GAS6-AS1, SYMPK, GABPB2, KLLN, ZNF775, CRYGS, RPL26, LOC344967, TRIM52, LOC100505951, ATXN7, SNORD62B, ASB16-AS1, NDUFB8, RPL23A, GPATCH8, DLEU2L, NOTCH1, NPR1, SLC25A46, C10orf143, ZFYVE27,
ZNF852, SRSF4, RPL13, ZNFX1, HCST, RBM15, PISD, CCDC61, IFI6, C21orf58, HLA-G, KLF13, CD160, SDCBP2-AS1, ZNF160, GK, ZNF641, ATXN2L, CCDC18, ZNF692, CDK11A, TMOD1, FADS2, NFATC2, PARGP1,
DDX17, PSMC1, FAM3C, LOC100379224, POLL, SNORD18B, PARP8, UPK3BL1, RSKR, RSPRY1, CFP, SRI, TTC9, RASA4CP, DMTF1, FBXO22, ANKRD23, AGO3, RMC1, SLX4IP, HDIP1, WDR59, MIR4258, ANP32A-IT1, NSUN4,
DOK1, IQCB1, FASTKD1, SYCE1L, MYSM1, WASHC4, SNORD1A, BLOC1S2, GSTZ1, SLC26A5, IFNAR2, IFIT2, SYVN1, SHLD1, CBX6, ARAP1, CNOT9, OFD1, PLEKHF1, ORAI3, MIR106B, LOC100133331, MT-TL2, C8orf44, PLXNC1,
BFSP2, FAM107B, SNORA3B, POLR1D, MRPL42P5, ARSA, ERCC6L2-AS1, DORIP1, LINC00342, SYNPO, MIR570HG, SNORD57, INTS9, SRSF10, RPS23, ZNF609, VCPKMT, ARHGEF7, SNORA5B, ELF1, DGKE, STAG3, NFAT5, AUTS2, TMEM175,
GSAP, ZNF335, CHST7, C1orf54, EEF2K, EOLA1, KMT2A, WDR88, TMC2, EPHA4, ARHGAP19-SLIT1, SNORD56, IFI27L1, WDFY1, CD101, KIF21B, MORN3, MIR877, ENO3, SNAP23, SEMA4A, TBCK, LOC283887, MTRNR2L8, HIPK2,
ZNF594, SH2D3C, PRR14, ARL13A, ST20, PPP1R21, TMPRSS6, RPL10A, CCDC159, RPL28, SNORD12, SNORD58A, MALAT1, CDK6, FAM87B, SELPLG, KDM4B, SNORD100, TMEM35B, MOB3C, PDCD4-AS1, MIR4639, RNF113A, BCL2, LOC100132356,
TMEM266, RAB8A, ZEB1-AS1, POLR2J2, GOLGA2P5, ASCC3, MT-TS2, HESX1, KEAP1, ZRANB2, VRK2, SLFNL1, VPS39, RPLP1, STX18-AS1, CRLF3, SNORA67, PPP1R3E, CELF6, DENND2C, ANKRD24, MCPH1, MAN2C1, LOC100505870, LOC441124,
LOC100506023, RAD54L2, BHLHE40, IRF3, MFN1, SNORA9, PRMT1, ZNF782, SNORA55, ZNF37A, PUDP, KRABD3, PDE4B, COMMD3-BMI1, MFSD2A, LOC100288842, SCLT1, TUT4, SETD2, ZNG1F, NRIP2, NUP210, BMI1, ADAM22, ARHGAP19,
DAPK1, OXA1L, RNASEK-C17orf49, MED6, RBBP6, SNORD36C, HDAC10, SCOC-AS1, CORO7, EZH1, QARS, RPL27A, TGFBRAP1, RAD51B, KCNAB2, SNORD76, CASP4, CCNI2, ORMDL3, ZNF688, SLC15A2, PCF11, AKAP19, HELLS, KDM5C,
EHD4, SAP30L-AS1, NACA2, SCARNA9, DTX4, GFI1, TNFRSF10B, FAM114A2, HNRNPH1, CCNDBP1, UBXN1, SDHAP1, FLVCR1-DT, PCBP1-AS1, MIR1281, RPL37A, SLC7A6OS, C6orf163, SMG1P7, SFT2D1, PIK3IP1, DDX12P, TCEANC, RGL4, FGF11,
CDKL5, ADPGK-AS1, RAP2A, SLC12A4, LOC389906, NUDT4B, MIR2110, VPS26C, RAB2B, LOC100129216, SPDYE1, LOC100506321, SNORD45C, MRPL44, SRP14-DT, GM2A, OLMALINC, ZNF226, RGS14, SMARCA5, SRPRA, RPS4X, NAT9, SCLY, PTPN7,
SEL1L, GPER1, NKAPP1, ATXN3, FAM193B, C1orf50, FAM241A, PRPF38B, LOC100506473, SCAMP1-AS1, UQCRC2, MIR1292, TTC31, PPM1M
